microRNA set: positive regulation of autophagosome maturation (GO:1901098)
Species: Mus musculus
Database: miEAA, GO Annotations indirect mature

microRNAs (24):
- mmu-let-7b-5p
- mmu-miR-1195
- mmu-miR-1199-5p
- mmu-miR-139-5p
- mmu-miR-3069-5p
- mmu-miR-3082-5p
- mmu-miR-3089-5p
- mmu-miR-3473c
- mmu-miR-34a-5p
- mmu-miR-34b-5p
- mmu-miR-34c-5p
- mmu-miR-363-5p
- mmu-miR-449a-5p
- mmu-miR-449b
- mmu-miR-449c-5p
- mmu-miR-5135
- mmu-miR-546
- mmu-miR-665-3p
- mmu-miR-667-3p
- mmu-miR-759
- mmu-miR-804
- mmu-miR-876-5p
- mmu-miR-883a-3p
- mmu-miR-883b-3p
